Cell wall part
Homo sapiens, Enrichr library Jensen COMPARTMENTS

Set type: proteins located in a subcellular compartment
Resource: http://compartments.jensenlab.org/

Genes (104):
PYCR1 ANXA6 FCN3 USP4 FOSL1 C4BPA NT5M TMEM37 YAP1 TPX2 HGS CASP1 CCAR1 LSG1 FSCB PKP4 EBF1 PPP1R15A ARAF KIFC1 NMUR2 SULT4A1 GUSB PLCB3 MLLT1
NOS3 NUP85 VEGFA GALP SP2 MYZAP RTN4R NBEAL2 EXT1 COPS3 LCE1A CRYGD INVS TUBA1C SLC27A5 CSDC2 KIF15 ZBTB22 PERP ACSS2 DNAJC22 PPAN LSM4 RPN2 ATN1
SKAP2 GLS2 STRN IRX6 UGP2 AGPS MEOX2 PTGDR CYTH3 MGAM GPR132 FOLH1 NDST1 SPAG9 LRP5 GTPBP1 MPG XYLT2 GLS PSMB8 NIF3L1 TWIST1 OCA2 IRX3 RRAGC
CMAS TUB LHFPL5 THEM4 HRG RPGRIP1L ATXN2 TP53INP1 DAND5 CABYR ALPP GNB1L AHCY RPLP1 VTRNA1 TEP1 DEF6 TCOF1 CENPV CYP51A1 EDC4 IRF6 EIF3B PCTP ADGRL4
HLA-G SFN CELA1 ITGA2
